Cadherin-6 (CDH6)
Therapeutic Target Database, clinical trial target

Gene: CDH6
Synonyms: Kidney cadherin; K-cadherin
Function: Cadherins are calcium-dependent cell adhesion proteins. They preferentially interact with themselves in a homophilic manner in connecting cells; cadherins may thus contribute to the sorting of heterogeneous cell types.

Drugs by highest clinical status
Phase 1: DS-6000
